CZIB (Homo sapiens): relations recorded in curated interaction databases

CZIB interacts with AGRN (BioGRID) [PMID 29872149]; ANXA1 (IntAct/BioGRID) [PMID 21900206]; BICD2 (BioGRID) [PMID 33961781]; CACFD1 (BioGRID) [PMID 33961781]; CCS (IntAct) [PMID 30260988]; CD247 (BioGRID) [PMID 33961781]; CDKN1A (IntAct/HPRD) [PMID 16169070]; CLTCL1 (BioGRID) [PMID 33961781]; CRIPT (BioGRID) [PMID 26344197]; DNAJC17 (BioGRID) [PMID 26344197]; DYNC1LI1 (BioGRID) [PMID 28718761]; ERI3 (BioGRID) [PMID 33961781]; GFM2 (BioGRID) [PMID 35831314]; HNF4A (BIND) [PMID 14988562]; HSPA1A (BioGRID) [PMID 32687490]; HSPA1B (BioGRID) [PMID 32687490]; HSPA7 (BioGRID) [PMID 32687490]; HYOU1 (BioGRID) [PMID 26344197]; IBA57 (BioGRID) [PMID 26344197]; IFI35 (BioGRID) [PMID 35831314]; MANF (BioGRID) [PMID 26344197]; MTIF3 (BioGRID) [PMID 35831314]; PRNP (IntAct/BioGRID) [PMID 29791485]; PRPF19 (BioGRID) [PMID 26344197]; RIGI (BioGRID) [PMID 32513696].
CZIB interacts with RPS4Y1 (BioGRID) [PMID 33961781]; SFPQ (BioGRID) [PMID 35271311]; TNRC6B (BioGRID) [PMID 35271311]; TRIM67 (BioGRID) [PMID 36215168]; UBA6 (BioGRID) [PMID 26344197]; VAMP4 (IntAct/BioGRID) [PMID 28514442].